Disease: Bardet-Biedl syndrome 11
Species: Rattus norvegicus
Database: Alliance of Genome Resources disease annotations
Description: A Bardet-Biedl syndrome that has material basis in mutation in the TRIM32 gene on chromosome 9q33.
Identifier: DOID:0110133
Synonyms: BBS11
Parent terms: is a Bardet-Biedl syndrome
Evidence codes: IEA electronic annotation

Associated genes (1):
- Trim32 (tripartite motif-containing 32): implicated via orthology, IEA based on TRIM32 (Hsa)
